heteroduplex DNA loop binding
Saccharomyces cerevisiae S288C, Gene Ontology annotations

Binding to a DNA segment containing a loop. A loop occurs when DNA contains a large insertion or deletion that causes a region of unpaired single-stranded DNA to loop out, while the rest of the DNA is in a paired double-stranded configuration.

Identifier: GO:0000404
Parent terms: is a DNA secondary structure binding; is a DNA insertion or deletion binding
Aspect: molecular function
Evidence codes: IDA direct assay

Genes annotated directly (5):
- MLH2 (mismatch repair protein MLH2): contributes to, IDA PMID:28051769
- MSH3 (mismatch repair protein MSH3): contributes to, IDA PMID:16781730
- MSH2 (mismatch repair ATPase MSH2): contributes to, IDA PMID:16781730
- NHP10 (Nhp10p): enables, IDA PMID:19726587
- PMS1 (ATP-binding mismatch repair protein): contributes to, IDA PMID:9368761
